Organism: Homo sapiens
Source: Harmonizome dataset DisGeNET Gene-Disease Associations
Set type: disease
Association: gene-disease associations curated from genetic association studies
Measurement: genetic association by data aggregation from genome-wide association and other genetic association studies

Genes (19):
ATF6, CNGA3, CNGB3, F9, G6PD, GNAT2, GUCA1A, GUCY2D, INS, OPA1, OPN1SW, PDE6C, PDE6H, POLG, PROM1, PRPH2, RPGR, TK2, TMEM126A

Set: Dyschromatopsia
A form of colorblindness in which only two of the three fundamental colors can be distinguished due to a lack of one of the retinal cone pigments. (Human Phenotype Ontology, HP_0007641)
Link: https://www.disgenet.org/browser/0/1/0/C0858618
